Activated CD8+ T cell, Blood
Mus musculus, CellMarker 2.0

Cell Ontology: CL:0000625
Papers: Spatial reconstruction of immune niches by combining photoactivatable reporters and scRNA-seq. Science (New York, N.Y.) 2017 (PMID 29217582)
Tissue: Blood
Condition: normal

Marker genes (5):
- Ccl5 (C-C motif chemokine ligand 5): single-cell sequencing (PMID 29217582)
- Cd8a (CD8 subunit alpha): single-cell sequencing (PMID 29217582)
- Cd8b1 (CD8 subunit beta 1): single-cell sequencing (PMID 29217582)
- Tcf7 (transcription factor 7, T cell specific): single-cell sequencing (PMID 29217582)
- Trbc2 (T cell receptor beta, constant 2): single-cell sequencing (PMID 29217582)
